5'-3' exonuclease activity
Pseudomonas aeruginosa PAO1, Gene Ontology annotations

Catalysis of the hydrolysis of ester linkages within nucleic acids by removing nucleotide residues from the 5' end.

Identifier: GO:0008409
Parent terms: is a exonuclease activity
Child terms with annotated genes: 5'-3' RNA exonuclease activity (1); 5'-3' DNA exonuclease activity (2)
Aspect: molecular function
Evidence codes: IDA direct assay; IEA electronic annotation

Genes annotated directly (3):
- polA (DNA polymerase I): enables, IEA
- recJ (single-stranded-DNA-specific exonuclease RecJ): enables, IEA
- PA1865 (Fanconi-associated nuclease): enables, IDA PMID:24981866; IDA PMID:25319828

Further genes annotated to more specific terms (1):
- PA3200 (hypothetical protein)
